# basement membrane (GO:0005604)

Organism: Gallus gallus
Source: miEAA, GO Annotations indirect mature

microRNAs (1):
gga-miR-221-3p
